Organism: Macaca mulatta
Source: Gene Ontology annotations
Aspect: molecular function
Evidence codes: IEA electronic annotation

Genes annotated directly: enables, IEA (14):
MFSD12 MFSD2A MFSD2B SLC16A1 SLC16A7 SLC1A1 SLC1A2 SLC1A3 SLC1A4 SLC1A5 SLC1A6 SLC1A7 SLC46A1 SLC4A4

Further genes annotated to more specific terms (94):
CTNS, SLC10A1, SLC10A2, SLC10A4, SLC10A5, SLC10A6, SLC11A2, SLC12A1, SLC12A2, SLC12A3, SLC12A4, SLC12A5, SLC12A6, SLC12A7, SLC12A8, SLC12A9, SLC13A1, SLC13A2, SLC13A3, SLC13A4, SLC13A5, SLC15A1, SLC15A2, SLC15A4, SLC16A3,
SLC17A5, SLC17A7, SLC17A8, SLC18A1, SLC18A2, SLC20A1, SLC20A2, SLC23A1, SLC23A2, SLC25A18, SLC28A1, SLC28A2, SLC28A3, SLC2A13, SLC34A1, SLC34A2, SLC34A3, SLC36A1, SLC36A2, SLC36A3, SLC38A2, SLC38A4, SLC38A7, SLC39A10, SLC39A12,
SLC39A14, SLC39A4, SLC39A5, SLC39A6, SLC39A8, SLC45A1, SLC45A2, SLC45A3, SLC45A4, SLC4A10, SLC4A5, SLC4A7, SLC4A8, SLC4A9, SLC5A1, SLC5A10, SLC5A12, SLC5A2, SLC5A3, SLC5A5, SLC5A6, SLC5A7, SLC5A8, SLC5A9, SLC6A1,
SLC6A11, SLC6A12, SLC6A13, SLC6A14, SLC6A15, SLC6A16, SLC6A17, SLC6A18, SLC6A19, SLC6A2, SLC6A20, SLC6A3, SLC6A4, SLC6A5, SLC6A6, SLC6A7, SLC6A8, SLC6A9, SPNS1

GO term: symporter activity
Enables the active transport of a solute across a membrane by a mechanism whereby two or more species are transported together in the same direction in a tightly coupled process not directly linked to a form of energy other than chemiosmotic energy.
Identifier: GO:0015293
Parent terms: is a secondary active transmembrane transporter activity
Child terms with annotated genes: solute:monoatomic cation symporter activity (103)
